Organism: Rattus norvegicus
Source: Alliance of Genome Resources disease annotations
Evidence codes: IEA electronic annotation

Associated genes (1):
- Phactr1 (phosphatase and actin regulator 1): implicated via orthology, IEA based on PHACTR1 (Hsa)

Disease: developmental and epileptic encephalopathy 70
A developmental and epileptic encephalopathy characterized by onset in the first months of life of of epileptic spasms or seizures, hypsarrhythmia on EEG, severely delayed psychomotor development with impaired or absent walking and language skills, and moderate to severe intellectual impairment that has material basis in heterozygous mutation in the PHACTR1 gene on chromosome 6p24.1.
Identifier: DOID:0112206
Synonyms: DEE70; early infantile epileptic encephalopathy 70; EIEE70; PHACTR1-related condition
Parent terms: is a early infantile epileptic encephalopathy; is a autosomal dominant disease; is a developmental and epileptic encephalopathy
